immunodeficiency 128
Homo sapiens, Alliance of Genome Resources disease annotations

A T cell, B cell, and NK cell deficiency that is characterized by the onset of recurrent bacterial and viral infections in the first year of life and that has material basis in homozygous mutation in the COPG1 gene on chromosome 3q21.

Identifier: DOID:0061093
Synonyms: IMD128
Parent terms: is a autosomal recessive disease; is a T cell, B cell, and NK cell deficiency
Evidence codes: IAGP association of genotype and phenotype

Associated genes (1):
- COPG1 (coat protein complex I subunit gamma 1): implicated, IAGP
